microRNA set: GO0050869 negative regulation of b cell activation
Species: Homo sapiens
Database: miEAA, miRWalk GO mature

microRNAs (14):
- hsa-miR-21-5p
- hsa-miR-24-3p
- hsa-miR-98-5p
- hsa-miR-125b-5p
- hsa-miR-124-3p
- hsa-miR-335-5p
- hsa-miR-132-3p
- hsa-miR-125a-5p
- hsa-miR-29a-3p
- hsa-miR-146a-5p
- hsa-miR-106a-5p
- hsa-miR-504-5p
- hsa-miR-26b-5p
- hsa-miR-7-5p
